Organism: Homo sapiens
Source: miEAA, GO Annotations indirect mature

microRNAs (1):
hsa-miR-335-5p

microRNA set: ethanol binding (GO:0035276)
